Factor: ZNF3 (zinc finger protein 3) (part 2 of 2)
Species: Homo sapiens
Database: GTRD 20.06
Method: at least one ChIP-seq meta-cluster of the factor in the promoter, -1000 to +100 bp from the transcription start site

Bound genes, continued:
ITGB3BP, ITGB5, ITIH1, ITK, ITM2B, ITM2C, ITPK1, ITPKC, ITPR1, ITPR1-DT, ITPRID2, IWS1, JADE1, JAG2, JAK2, JKAMP, JMJD1C, JMJD6, JMJD7, JMJD7-PLA2G4B, JMY, JPT1, JSRP1, JUNB, KANK1,
KANSL1, KANSL1-AS1, KANSL2, KANSL3, KAT14, KAT6A, KAT8, KATNAL1, KATNBL1, KAZALD1, KAZALD1-DT, KBTBD2, KCMF1, KCNB1, KCNC3, KCNG1, KCNH2, KCNH6, KCNIP2, KCNJ4, KCNJ9, KCNK12, KCNQ1OT1, KCNQ2, KCP,
KCTD10, KCTD13, KCTD2, KCTD20, KCTD21, KCTD21-AS1, KCTD7, KDM3B, KDM4A, KDM4C, KDM5B, KDM6B, KDM8, KDSR, KEAP1, KHDC4, KHK, KHSRP, KIAA0513, KIAA0586, KIAA1143, KIAA1191, KIAA1614-AS1, KIAA1958, KIF15,
KIF16B, KIF21A, KIF23, KIF23-AS1, KIF2A, KIF3A, KIF5B, KIFC1, KIFC2, KIFC3, KIN, KLC4, KLF11, KLF16, KLF6, KLHDC8B, KLHL12, KLHL17, KLHL20, KLHL21, KLHL22, KLHL27, KLHL42, KLHL8, KLHL9,
KLK4, KLLN, KMT2B, KMT2C, KMT2E, KMT5A, KMT5B, KMT5C, KNTC1, KPNA1, KPNA5, KPNB1, KPNB1-DT, KRABD3, KRI1, KRT15, KRT18P67, KRT8, KRTCAP2, KXD1, L2HGDH, L3HYPDH, LACTB, LACTB2, LAMA5,
LAMB1, LAMP1, LANCL2, LAPTM4A, LARP1B, LARP6, LARS2, LASP1, LATS1, LBX2-AS1, LCLAT1, LCMT1, LCMT2, LCN2, LCN8, LDHA, LDLR, LEMD2, LEMD3, LENEP, LENG8, LENG8-AS1, LEPR, LEPROT, LHFPL4,
LHFPL5, LHX6, LIAS, LIFR, LIG1, LILRB3, LIMK1, LIMS1, LIN7B, LINC00240, LINC00261, LINC00467, LINC00485, LINC00886, LINC00910, LINC00933, LINC01011, LINC01012, LINC01101, LINC01124, LINC01126, LINC01132, LINC01144, LINC01194, LINC01270,
LINC01285, LINC01300, LINC01465, LINC01503, LINC01547, LINC01569, LINC01686, LINC01767, LINC01770, LINC01800, LINC01844, LINC01909, LINC01970, LINC01993, LINC02015, LINC02028, LINC02166, LINC02168, LINC02323, LINC02331, LINC02363, LINC02387, LINC02410, LINC02453, LINC02709,
LINC02777, LINC02882, LINC02901, LINC02971, LINC02980, LINC03009, LINC03011, LINC03016, LINC03050, LINC03064, LINGO1, LIPT2, LIPT2-AS1, LLGL2, LLPH, LLPH-DT, LMNTD2, LMO4, LMO7, LMTK3, LNCATV, LOC100128362, LOC100287808, LOC100505985, LOC100506235,
LOC100996660, LOC101926948, LOC101927609, LOC101927793, LOC101927993, LOC101928053, LOC101928087, LOC101928924, LOC102724877, LOC105369167, LOC105370777, LOC105371773, LOC105372165, LOC105372480, LOC105372705, LOC105374655, LOC105377329, LOC107986277, LOC124900202, LOC124900275, LOC124900291, LOC124900316, LOC124900322, LOC124900400, LOC124902280,
LOC124902769, LOC124903567, LOC124904154, LOC124904686, LOC124904890, LOC124904917, LOC127814295, LOC284788, LOC645967, LOH12CR2, LONP1, LONRF1, LOX, LOXL3, LOXL4, LPIN1, LPP-AS2, LPXN, LRIF1, LRP1, LRP10, LRP11, LRP2BP, LRP3, LRR1,
LRRC1, LRRC23, LRRC25, LRRC28, LRRC37A6P, LRRC3C, LRRC41, LRRC42, LRRC59, LRRC71, LRRC75B, LRRC8B, LRRC8D, LRRC8E, LRRCC1, LRRD1, LRSAM1, LSM1, LSM10, LSM4, LSM5, LSS, LTAP1, LTBP4, LTO1,
LTV1, LUC7L, LUC7L3, LYRM4, LYSMD3, LZTR1, LZTS3, MACF1, MACROD1, MAD2L1BP, MAF1, MAFG-AS1, MAFK, MAGI1-IT1, MAGOH, MAGOH-DT, MAIP1, MAK16, MALAT1, MAN1A1, MAN1B1, MAN2A1, MAN2A2, MAN2B1, MAN2B2,
MAN2C1, MANEA-DT, MANEAL, MAP1LC3B, MAP2K2, MAP2K4, MAP3K1, MAP3K10, MAP3K13, MAP3K20, MAP3K4, MAP4K1, MAP4K1-AS1, MAP4K4, MAP7D1, MAPDA, MAPK1, MAPK11, MAPK14, MAPK8, MAPK8IP2, MARCHF2, MARCHF4, MARCHF7, MARCHF8,
MARF1, MARK4, MASP1, MASP2, MAST1, MAST3, MAT2A, MATCAP2, MAZ, MBD1, MBD3, MBNL1, MBTD1, MCAT, MCF2L2, MCFD2, MCL1, MCM3AP-AS1, MCM4, MCM8-AS1, MCM9, MCOLN1, MCRIP1, MCU, MDC1,
MDH1, MDK, MDM2, MECOM, MECR, MED15, MED18, MED19, MED22, MED23, MED26, MED28, MED28-DT, MED31, MED7, MED9, MEF2D, MEGF9, MEIS1, MELTF, MEN1, MEST, METAP1D, METAP2, Metazoa_SRP,
METTL1, METTL13, METTL14, METTL14-DT, METTL15, METTL16, METTL22, METTL23, METTL3, METTL6, METTL8, MFSD11, MFSD12, MGA, MGAT1, MGAT3, MGAT4B, MGME1, MGRN1, MHENCR, MIB1, MICA, MICAL1, MICAL3, MICU2,
MIDEAS, MIDN, MIF4GD, MIF4GD-DT, MIGA1, MINDY4, MIR1238, MIR1538, MIR17HG, MIR191, MIR2113HG, MIR3143, MIR3189, MIR3190, MIR3659HG, MIR3677, MIR3912, MIR3913-1, MIR3926-2, MIR3928, MIR3939, MIR4434, MIR4437, MIR4470, MIR4519,
MIR4522, MIR4530, MIR4664, MIR4672, MIR4754, MIR5093, MIR5188, MIR549A, MIR5588, MIR5684, MIR5695, MIR5696, MIR6737, MIR6821, MIR7-3, MIR7-3HG, MIR7155, MIR7974, MIR9-3HG, MIRLET7I, MIS12, MITD1, MIX23, MKKS, MKNK1-AS1,
MKNK2, MKRN3, MLEC, MLF2, MLLT10, MLLT6, MLST8, MMADHC-DT, MMP11, MMP15, MMS22L, MNAT1, MOB1A, MOB1B, MOGAT1, MOGS, MON1B, MORC3, MORF4L1, MPC1, MPG, MPHOSPH6, MPLKIP, MPPE1, MPST,
MPV17, MRE11, MRM3, MROH8, MRPL1, MRPL14, MRPL16, MRPL18, MRPL19, MRPL2, MRPL20, MRPL21, MRPL3, MRPL30, MRPL32, MRPL34, MRPL35, MRPL38, MRPL40, MRPL43, MRPL44, MRPL58, MRPL9, MRPS10, MRPS14,
MRPS18C, MRPS21, MRPS23, MRPS28, MRPS31P5, MRPS34, MRPS35, MRPS6, MRRF, MSANTD3, MSH5, MSH5-SAPCD1, MSL2, MSRB1, MT1E, MT1X, MT2A, MTARC2, MTDH, MTERF1, MTERF3, MTERF4, MTF2, MTFP1, MTFR2,
MTHFD2, MTHFD2L, MTHFSD, MTIF2, MTMR4, MTND5P11, MTOR, MTPAP, MTREX, MTRF1L, MTSS2, MTTP, MUC1, MUL1, MUS81, MUTYH, MVD, MVP, MXD1, MXRA7, MYBPC2, MYC, MYCBP, MYCBP2, MYH14,
MYH9, MYH9-DT, MYL10, MYL12-AS1, MYL12A, MYL12B, MYL6, MYL6B, MYLIP, MYO15B, MYO19, MYO1B, MYO3B-AS1, MYOM3, MYRFL, MYRIP, N4BP2, N4BP2L2, NAA15, NAA20, NAA50, NAA80, NABP1, NACA, NACC2,
NADK, NADK2, NAE1, NAGLU, NAGPA, NAGPA-AS1, NAGS, NAIF1, NAPEPLD, NARF, NARF-AS2, NARS1, NASP, NAT1, NAT14, NAV1, NAXE, NBAS, NBEAL2, NBN, NBR1, NCAPH, NCBP1, NCOA1, NCOA5,
NCOA7, NCSTN, NDE1, NDRG1, NDUFA13, NDUFA3, NDUFAF1, NDUFAF3, NDUFAF4, NDUFAF8, NDUFB10, NDUFB5, NDUFB9, NDUFC1, NDUFC2, NDUFC2-KCTD14, NDUFS2, NDUFS4, NDUFS7, NDUFS8, NDUFV1, NDUFV1-DT, NDUFV3, NEAT1, NECAB2,
NECAB3, NECTIN2, NEDD1, NEK2, NEK3, NELFA, NELFE, NEMF, NEMP2, NEMP2-DT, NET1, NEU1, NEU3, NEURL2, NFAT5, NFATC3, NFE2L1, NFE2L2, NFIA, NFIC, NFKBIA, NFXL1, NFYB, NGRN, NHERF1,
NHLRC1, NHLRC3, NHLRC4, NHSL1, NIBAN1, NIBAN3, NICOL1, NIF3L1, NIFK, NIFK-AS1, NIPAL1, NIPSNAP1, NIPSNAP2, NKAIN1, NKD1, NKIRAS2, NKPD1, NLE1, NLRP12, NLRX1, NME1, NME1-NME2, NME4, NME6, NMRAL1,
NMT1, NMUR1, NOC3L, NOC4L, NOL10, NOL11, NOL4L, NOL4L-DT, NOL6, NOL8, NOL9, NONO, NOP14, NOP16, NOP2, NOP56, NORAD, NOSIP, NOTUM, NOXA1, NOXO1, NPAS1, NPHP1, NPL, NPM1,
NPM2, NPPA-AS1, NPPB, NPRL2, NPSR1-AS1, NQO1-AS1, NQO2, NQO2-AS1, NR1H2, NR1H3, NR1H4, NR2C2, NR2C2AP, NR2F6, NR3C1, NR5A1, NR6A1, NRBP1, NRDE2, NRF1, NRSN2, NRSN2-AS1, NSD3, NSFL1C, NSL1,
NSMAF, NSMCE4A, NSUN4, NSUN6, NT5DC4, NTAN1, NTAQ1, NTRK1, NUCKS1, NUCKS1P1, NUCLEOLIN, NUDC, NUDCD3, NUDT19P4, NUDT21, NUDT3, NUDT7, NUDT9, NUF2, NUFIP1, NUFIP2, NUP210, NUP214, NUP35, NUP37,
NUP54, NUP62, NUTF2, NXF1, NXN, NYAP1, OARD1, OAZ1, OAZ3, OCEL1, OCLN, ODAD4, ODC1, ODF2, OGDHL, OGFOD2, OGFOD3, OGFR-AS1, OIP5-AS1, OLA1, OLMALINC, ONECUT1, OPLAH, OR7E14P, ORC1,
ORC2, ORMDL3, OS9, OSBP2, OSBPL11, OSBPL3, OSBPL7, OSBPL9, OSER1, OSER1-DT, OSGEP, OSGEPL1, OSGEPL1-AS1, OSMR, OTUB1, OTULIN, OTULIN-DT, P2RX6, P2RX7, P4HB, PABPN1, PACRG, PACSIN2, PAFAH1B1, PAFAH1B3,
PAFAH2, PAIP1, PAK1IP1, PAK4, PALM, PALM3, PALMD, PAPOLA, PAPSS1, PAQR4, PARD6B, PARN, PARP2, PARPBP, PATZ1, PAWR, PAX6, PBLD, PBRM1, PBX2, PC, PCBD2, PCBP1-AS1, PCBP2, PCBP4,
PCCB, PCDHB2, PCED1A, PCF11, PCGF2, PCGF6, PCID2, PCK2, PCLAF, PCMTD1, PCMTD2, PCNP, PCNX1, PCOLCE, PCSK1, PCTP, PCYT1A, PDCD11, PDCD6IP, PDCL2, PDE2A, PDE4A, PDE4C, PDE6D, PDE8A,
PDGFB, PDHB, PDHX, PDIA5, PDIA6, PDK1, PDK2, PDLIM5, PDLIM7, PDP2, PDRG1, PDSS1, PDSS2, PDXDC1, PDXP, PEAK1, PEDS1, PEDS1-UBE2V1, PER1, PER3, PEX13, PEX2, PEX3, PEX5, PEX6,
PFAS, PFDN1, PFDN4, PFKFB2, PFKFB3, PFKFB3-AS1, PFKFB4, PFKL, PFKM, PFKP, PFKP-DT, PGAM1, PGAM5, PGAP1, PGBD2, PGBD4, PGBD5, PGK1, PGM1, PGM3, PGP, PGPEP1, PGRMC2, PGS1, PHAX,
PHB1, PHC3, PHF10, PHF19, PHF21A, PHF3, PHF7, PHGDH, PHKB, PHLDA1, PHTF1, PHYH, PHYHIPL, PI4K2A, PI4KA, PIERCE2, PIGB, PIGBOS1, PIGG, PIGO, PIGO-AS1, PIGQ, PIGV, PIGW, PIGX,
PIK3IP1, PIK3R1, PIK3R3, PINK1, PIP4K2B, PIPOX, PIWIL4-AS1, PJA2, PKD2L2, PKM, PKN1, PKN2-AS1, PKP4, PLAG1, PLAUR, PLD1, PLD2, PLEC, PLEKHA3, PLEKHA7, PLEKHF2, PLEKHG1, PLEKHG2, PLEKHH3, PLEKHJ1,
PLEKHM3, PLIN2, PLIN3, PLK1, PLK3, PLK5, PLLP, PLOD3, PLPP2, PLPP3, PLXDC1, PLXNB1, PLXNB3, PM20D2, PMPCB, PMS2, PNKP, PNPLA6, PNPLA8, PNRC1, PNRC2, POFUT2, POFUT3, POGK, POGLUT3,
POLB, POLD1, POLD3, POLDIP3, POLE, POLE4, POLG, POLG-DT, POLI, POLK, POLM, POLN, POLQ, POLR1B, POLR1C, POLR1G, POLR2D, POLR2I, POLR2M, POLR3D, POLR3F, POLR3K, POLRMT, POM121, POM121C,
POMT1, POMT2, PON2, POR, POU2AF3, POU2F1, POU3F1, PPARGC1B, PPAT, PPDPF, PPFIA3, PPHLN1, PPIA, PPIB, PPIC, PPIL3, PPIL4, PPIL6, PPM1B, PPM1D, PPM1G, PPM1N, PPP1CC, PPP1R12C, PPP1R13L,
PPP1R14A, PPP1R15A, PPP1R16A, PPP1R16B, PPP1R1B, PPP1R2, PPP1R26, PPP1R37, PPP1R3E, PPP1R8, PPP2CA, PPP2CB, PPP2R1A, PPP2R3B, PPP2R3C, PPP3CC, PPP3R1, PPP4R1, PPP4R2, PPP6R1, PPP6R3, PRAG1, PRC1, PRDM10, PRDX1,
PRECSIT, PRELID2, PRH1, PRH1-PRR4, PRICKLE3, PRKAB1, PRKAB1-AS1, PRKAR1A, PRKCH, PRKCZ, PRKCZ-DT, PRKD2, PRKDC, PRKN, PRKRIP1, PRM2, PRMT1, PRMT2IP, PROCR, PRODH2, PRORP, PROSER1, PROSER2-AS1, PROSER3, PROX1,
PRPF39-DT, PRPF40A, PRPF8, PRPSAP1, PRPSAP2, PRR12, PRR13, PRR29, PRR4, PRRC2A, PRRG2, PRSS27, PRSS51, PRTG, PRXL2A, PRXL2B, PSAT1, PSD, PSMA2, PSMA4, PSMA5, PSMB10, PSMB3, PSMB5, PSMC4,
PSMC5, PSMC6, PSMD14, PSMD14-DT, PSMD3, PSMD6, PSMD7, PSMD7-DT, PSMD8, PSMD9, PSME3IP1, PSMG2, PSTK, PTBP3, PTCD1, PTCH1, PTDSS1, PTEN, PTGDR2, PTGDS, PTGES3, PTGFRN, PTGR2, PTH2, PTK2,
PTK2B, PTMA, PTP4A1, PTP4A2, PTPA, PTPN11, PTPN18, PTPN3, PTPN4, PTPN6, PTPRA, PTPRG, PTPRK, PTPRN, PTPRS, PTRHD1, PUM1, PUS10, PWP1, PWWP3A, PXMP2, PXT1, PYCARD-AS1, PYCR1, PYROXD1,
PYURF, QSER1, QSOX1, R3HDM1, R3HDML-AS1, RAB11A, RAB11FIP3, RAB11FIP5, RAB13, RAB1A, RAB20, RAB22A, RAB27A, RAB33B, RAB34, RAB35-AS1, RAB37, RAB3D, RAB3IL1, RAB4A, RAB4A-AS1, RAB4B, RAB6A, RAB7B, RABAC1,
RABEP2, RACK1, RAD17, RAD50, RAD51C, RAD9A, RAD9B, RAE1, RAG1, RALA, RALY, RANBP1, RANBP2, RAP1B, RAP1GDS1, RAP2A, RAPGEF2, RAPH1, RARA, RASA1, RASL10B, RASSF1, RASSF7, RAVER1, RB1,
RB1-DT, RB1CC1, RBBP4, RBBP6, RBBP8, RBCK1, RBFA, RBFOX2, RBM12, RBM14, RBM14-RBM4, RBM15, RBM17, RBM18, RBM23, RBM25, RBM28, RBM34, RBM39, RBM5, RBM6, RBMS1, RBPJ, RBSN, RBX1,
RCC1, RCOR2, RDH10, RECQL, REEP3, RELL2, REPS1, RERG, RESF1, RESP18, REV1, REV3L, REX1BD, REXO5, RFC1, RFC5, RFFL, RFWD3, RFX1, RFXANK, RGMB, RGMB-AS1, RGS14, RGS2, RGS20,
RGS3, RGS5, RGS9, RHBDD2, RHBDD3, RHBDF1, RHBG, RHEB, RHOC, RHOF, RHOG, RHPN1-AS1, RIC8A, RIC8B, RIMOC1, RING1, RIOK2, RIOX1, RIPOR1, RITA1, RLIG1, RMDN1, RMDN3, RMND1, RMND5B,
RMP24, RMP64, RMRP, RN7SKP130, RN7SKP151, RN7SKP175, RN7SKP92, RN7SL1, RN7SL2, RN7SL3, RN7SL304P, RN7SL346P, RN7SL36P, RN7SL521P, RN7SL525P, RN7SL657P, RN7SL832P, RNA5SP158, RNA5SP21, RNA5SP448, RNA5SP60, RNA5SP89, RNASE4, RNASEH1-DT, RNF103,
RNF103-CHMP3, RNF11, RNF114, RNF130, RNF141, RNF146, RNF149, RNF157-AS1, RNF166, RNF170, RNF185, RNF187, RNF2, RNF213-AS1, RNF216, RNF34, RNF4, RNF43, RNF44, RNF6, RNF7, RNH1, RNPEP, RNU11, RNU2-63P,
RNU4-2, RNU5A-1, RNU5B-1, RNU5D-1, RNU5E-1, RNU5F-1, RNU6-1031P, RNU6-237P, RNU6-285P, RNU6-323P, RNU6-433P, RNU6-8, RNU7-1, RNU7-140P, RNU7-27P, RNVU1-14, RNVU1-15, RNVU1-19, RNVU1-26, RNVU1-31, RNVU1-6, RO60, ROBO1, ROGDI, ROR2,
RORA-AS1, RPA1, RPA3, RPAP2, RPF1, RPL10, RPL10A, RPL11, RPL12, RPL13, RPL13A, RPL13P5, RPL17, RPL17-C18orf32, RPL18, RPL19, RPL23A, RPL23AP89, RPL24, RPL27A, RPL29, RPL30, RPL31, RPL35, RPL35A,
RPL36, RPL37, RPL38, RPL41, RPL4P6, RPL5, RPL6, RPL7, RPL7A, RPL7L1, RPL9, RPLP0P2, RPLP1, RPN2, RPP14, RPP21, RPRD1A, RPRD1B, RPRD2, RPS11, RPS12, RPS13P6, RPS14, RPS15, RPS17,
RPS18, RPS2, RPS23, RPS26, RPS29, RPS5, RPS6KA2, RPS9, RPSA, RPTOR, RPUSD2, RRAGA, RRAGC-DT, RREB1, RRM2, RRM2B, RRP12, RRP1B, RRP7A, RSAD1, RSF1, RSL1D1, RSPH3, RSPRY1, RSRC1,
RSRC2, RSRP1, RTBDN, RTKN, RTN3, RUFY2, RUNDC3A, RUSC1, RUSC2, RUVBL2, RWDD3, RWDD3-DT, S100A1, S100A13, S100A14, S100A4, S100P, S100PBP, S1PR4, S1PR5, SAC3D1, SACK1G, SAE1, SALL1, SAP18P3,
SAPCD1, SAR1A, SARM1, SART1, SAT1, SAT1-DT, SAXO1, SAYSD1, SBDS, SBDSP1, SBNO1, SCAF1, SCAF8, SCAMP1, SCAMP1-AS1, SCAMP2, SCAMP4, SCAMP5, SCAND3, SCAPER, SCARF2, SCFD1, SCG2, SCG3, SCGN,
SCLY, SCML1, SCN8A, SCP2, SCRT1, SCYL1, SDC2, SDCBP, SDE2, SDF4, SDHAF3, SDHAP1, SDHAP2, SEC13, SEC14L1, SEC14L5, SEC16A, SEC1P, SEC23A, SEC24A, SEC24B, SEC31A, SEC61B, SECISBP2, SECISBP2L,
SEH1L, SELENBP1, SELENOH, SELENOI, SELENOOLP, SELENOP, SELPLG, SEMA4B, SEMA4C, SENP1, SENP2, SENP5, SEPSECS, SEPTIN11, SEPTIN2, SEPTIN7, SEPTIN7-DT, SEPTIN9, SEPTIN9-DT, SERGEF, SERINC2, SERINC4, SERINC5, SERP1, SERPINA1,
SERPINA10, SERPINA11, SERPINB6, SERPINB8, SERPINB9, SERPINE1, SERPINF1, SERTAD2, SET, SETD2, SETD5, SETD6, SETDB2, SEZ6, SEZ6L2, SF3A2, SFT2D1, SFT2D2, SFXN2, SFXN4, SGK1, SGMS1, SGPP1, SGSM1, SGTA,
SH2B1, SH2D3A, SH2D5, SH2D6, SH3BGR, SH3BGRL2, SH3BP1, SH3BP4, SH3BP5L, SH3GL1, SH3GLB1, SH3PXD2B, SH3YL1, SHANK2, SHARPIN, SHB, SHFL, SHISA4, SHISA5, SHLD2, SHLD3, SHOC2, SHOX2, SIAH2, SIGIRR,
SIN3A, SINHCAF, SIPA1L1, SIRAL2, SIRT1, SIRT5, SIRT6, SKIC2, SKIC8, SKIDA1, SKIL, SLBP, SLC11A2, SLC12A1, SLC12A4, SLC12A6, SLC12A9, SLC12A9-AS1, SLC13A3, SLC16A1, SLC16A10, SLC16A3, SLC16A5, SLC17A2, SLC17A5,
SLC18B1, SLC1A5, SLC20A2, SLC25A1, SLC25A10, SLC25A12, SLC25A13, SLC25A15, SLC25A17, SLC25A20, SLC25A22, SLC25A23, SLC25A25, SLC25A28, SLC25A29, SLC25A3, SLC25A38, SLC25A42, SLC25A45, SLC26A6, SLC27A4, SLC29A2, SLC29A3, SLC2A1, SLC2A1-DT,
SLC2A12, SLC2A4RG, SLC2A9, SLC30A1, SLC30A4, SLC30A5, SLC30A6, SLC30A6-DT, SLC33A2, SLC35A3, SLC35B3, SLC35D1, SLC35E4, SLC35F1, SLC35F6, SLC35G1, SLC35H1, SLC37A4, SLC38A2, SLC38A2-AS1, SLC38A4, SLC38A4-AS1, SLC39A1, SLC39A10, SLC39A13,
SLC39A3, SLC39A6, SLC39A7, SLC3A2, SLC41A1, SLC43A1, SLC43A2, SLC44A1, SLC44A2, SLC45A4, SLC49A4, SLC4A2, SLC5A3, SLC60A2-DT, SLC61A1, SLC67A1-AS, SLC6A14, SLC6A6, SLC7A11, SLC7A5, SLC7A5P1, SLC7A6, SLC7A7, SLC8A2, SLC8B1,
SLC9A1, SLC9A5, SLCO4A1, SLF2, SLFN14, SLX4, SLX4IP, SLX9, SMAD2, SMAD3, SMAD3-AS1, SMAD4, SMAD5, SMAP2, SMARCAD1, SMARCAD1-DT, SMARCAL1, SMARCC1, SMARCC2, SMARCD2, SMARCD3, SMARCE1, SMC2, SMC6, SMCO4,
SMG1P1, SMG1P3, SMG1P5, SMG6, SMG7, SMG7-AS1, SMG8, SMIM1, SMIM12, SMIM14, SMIM14-DT, SMIM15, SMIM19, SMIM2-AS1, SMIM20, SMLR1, SMOC1, SMOX, SMPD2, SMPD3, SMURF2, SMYD4, SMYD5, SNAI1, SNAI3-AS1,
SNAP23, SNAP25-AS1, SNAP29, SNAPC2, SNCAIP, SNHG11, SNHG12, SNHG16, SNHG17, SNHG25, SNHG3, SNHG32, SNHG5, SNHG7, SNHG8, SNORA13, SNORA14B, SNORA16A, SNORA24, SNORA57, SNORD101, SNORD104, SNORD12C, SNORD13, SNORD37,
SNORD48, SNORD50B, SNORD58B, SNORD59A, SNORD95, SNRNP25, SNRNP27, SNRNP35, SNRNP70, SNRPB, SNRPC, SNRPD1, SNRPE, SNX1, SNX11, SNX13, SNX14, SNX19, SNX2, SNX29, SNX30, SNX30-DT, SNX5, SNX8, SNX9,
SOAT1, SOCS1, SOCS2, SOCS3, SOCS3-DT, SOCS5, SOCS7, SOD2, SON, SORBS1, SORBS3, SORL1, SORL1-AS1, SORT1, SOS1, SOX2-OT, SOX6, SOX9, SOX9-AS1, SP3, SP5, SP6, SPACA5, SPAG1, SPAG4,
SPAST, SPATA1, SPATA2, SPCS1, SPECC1, SPHK1, SPHK2, SPIDR, SPIN1, SPINT1, SPINT1-AS1, SPIRE1, SPIRE2, SPMIP4, SPMIP6, SPNS1, SPOCD1, SPOP, SPPL2A, SPRED2, SPRY4, SPRYD3, SPRYD4, SPTAN1, SPTBN1,
SPTBN4, SPTLC1, SRC, SRCAP, SRCIN1, SRD5A3-AS1, SREBF1, SREK1, SRI, SRM, SRP14-DT, SRP19, SRP54, SRP72, SRPK1, SRPK2, SRR, SRRM2, SRRM2-AS1, SRRM3, SRSF1, SRSF10, SRSF2, SRSF3, SRSF6,
SRXN1, SS18, SSBP2, SSH1, SSH2, SSR1, SSR4P1, SSTR5, SSTR5-AS1, ST20, ST20-MTHFS, ST3GAL2, ST3GAL5, ST6GAL1, ST6GALNAC6, ST7-AS1, ST7-OT4, ST7L, STAG3L5P, STAM2, STAMBP, STARD13, STARD7, STAT6, STAU2,
STC2, STEAP1, STEAP3, STIM1, STIP1, STK10, STK16, STK38, STMN3, STN1, STPG1, STRADA, STRIP1, STRN, STT3B, STX10, STX17, STX18, STX18-AS1, STX1A, STX7, STX8, STXBP2, STXBP3, STXBP5,
STXBP5L, SUB1, SUCLG2-DT, SUCO, SUGCT, SUGP2, SUGT1, SUGT1-DT, SULT6B1, SUN2, SUOX, SUPT3H, SUPT5H, SUSD2P1, SUV39H2, SUZ12, SVBP, SVOP, SWI5, SWSAP1, SYAP1, SYCE2, SYCE3, SYMPK, SYN1,
SYNCRIP, SYNJ2, SYNM, SYNRG, SYP, SYT5, SYT7, SZRD1, TAB1, TACO1, TACR1-AS1, TADA1, TAF10, TAF12, TAF1A, TAF1A-AS1, TAF4, TAF6L, TAF8, TAF9, TAOK3, TAP2, TARBP1, TAS1R1, TASOR,
TASOR2, TATDN1, TATDN2, TATDN3, TAX1BP1, TAX1BP1-AS1, TAX1BP3, TBC1D14, TBC1D19, TBC1D2, TBC1D22A, TBC1D24, TBCB, TBCC, TBCD, TBCK, TBL1X, TBL1XR1, TBL2, TBPL1, TBX18, TBX6, TCAIM, TCEA1, TCEA2,
TCEAL9, TCEANC, TCERG1, TCF12, TCF25, TCP1, TCP11L2, TCTN1, TCTN3, TDG, TDRD7, TDRKH, TDRKH-AS1, TEC, TEDC1, TEFM, TELO2, Telomerase-vert, TEN1, TEN1-CDK3, TENT2, TENT5B, TEPSIN, TERC, TERF1,
TERF2, TET1, TEX14, TEX19, TEX9, TF, TFAP2E-AS1, TFAP4, TFB1M, TFCP2, TFE3, TFEB, TFR2, TFRC, TGFB1I1, TGFB3, TGFBR2, TGFBRAP1, TGIF1, TGM2, TGM5, TGOLN2, TGS1, THADA, THAP1,
THAP3, THAP4, THAP5, THAP8, THNSL1, THOC3, THOC6, THOC7-AS1, THUMPD1, THUMPD2, THUMPD3-AS1, TIA1, TICAM1, TIGD2, TIGD5, TIGD6, TIMM13, TIMM21, TIMM22, TIMM29, TIMM44, TIMM50, TIMM9, TIMMDC1, TIMP3,
TINF2, TIPARP, TIPE1, TIPIN, TJP3, TK1, TK2, TKFC, TKT, TLCD3A, TLCD5, TLE2, TLE3, TLE5, TLN2, TM2D1, TM2D2, TM2D3, TM7SF2, TM7SF3, TMBIM1, TMBIM4, TMC6, TMC7, TMC8,
TMCO4, TMCO6, TMED1, TMED10, TMEM101, TMEM109-DT, TMEM114, TMEM116, TMEM119, TMEM120A, TMEM127, TMEM134, TMEM135, TMEM138, TMEM14B, TMEM14B-DT, TMEM150B, TMEM17, TMEM170A, TMEM177, TMEM18, TMEM181, TMEM191A, TMEM216, TMEM237,
TMEM242, TMEM25, TMEM254, TMEM26-AS1, TMEM267, TMEM268, TMEM33, TMEM37, TMEM39A, TMEM41A, TMEM42, TMEM44, TMEM45A, TMEM50A, TMEM50B, TMEM51, TMEM51-AS1, TMEM60, TMEM63A, TMEM63B, TMEM68, TMEM69, TMEM70, TMEM87A, TMEM9,
TMEM92, TMEM97, TMEM9B, TMPOP2, TMPPE, TMPRSS3, TMPRSS9, TMSB10, TMTC3, TMUB2, TMX1, TMX2, TMX3, TNFAIP3, TNFRSF10B, TNFRSF10D, TNFRSF12A, TNFSF13B, TNKS2, TNKS2-DT, TNPO1, TNRC18, TNRC6B, TOB1, TOB1-AS1,
TOB2, TOE1, TOM1, TOMM22, TOMM40, TOP1, TOP3B, TOR1A, TOR1AIP1, TOR4A, TP53BP2, TP53I3, TP53RK, TPD52L1, TPD52L2, TPGS1, TPH2, TPI1, TPK1, TPM1, TPM4, TPRKB, TPST1, TPT1, TPTEP1,
TRA2B, TRADD, TRAF3IP2-AS1, TRAFD1, TRAM2, TRAM2-AS1, TRAPPC12, TRAPPC13, TRAPPC14, TRAPPC3, TRAPPC6B, TRBV5-1, TRCR1, TRDMT1, TRGV7, TRIB1, TRIB3, TRIM11, TRIM23, TRIM24, TRIM26, TRIM28, TRIM32, TRIM35, TRIM46,
TRIM47, TRIM50, TRIM52, TRIM65, TRIM67, TRIP13, TRIP4, TRIT1, TRMT1, TRMT10C, TRMT11, TRMT2A, TRMU, TRNP1, TROAP, TRPC1, TSACC, TSC2, TSEN54, TSFM, TSKU, TSKU-AS1, TSLIG1, TSLIG2, TSLIG3B,
TSN, TSNAX, TSNAX-DISC1, TSNAX-DT, TSPAN15, TSPAN18, TSR3, TSSC4, TSSK3, TSSK6, TSTD2, TTC21B, TTC23, TTC23L, TTC28, TTC36-AS1, TTC38, TTC39C, TTC4, TTC6, TTC7A, TTC9B, TTC9C, TTI2, TTLL12,
TTLL9, TTPAL, TTYH2, TUBA1B, TUBA1C, TUBA3FP, TUBB4A, TUBB4B, TUBD1, TUFM, TVP23C, TVP23C-CDRT4, TWF2, TWF2-DT, TWNK, TXLNA, TXLNGY, TXN2, TXNDC11, TXNDC15, TXNDC9, TXNIP, TXNL4A, TXNL4B, TXNRD1,
TXNRD2, TYMP, TYW1, TYW1B, TYW5, TZMP1, UBA5, UBA6, UBA6-DT, UBAP2L, UBB, UBC, UBE2B, UBE2D1, UBE2D3, UBE2F, UBE2F-SCLY, UBE2G2, UBE2H, UBE2I, UBE2L3, UBE2L6, UBE2Q2, UBE2Q2P1, UBE2V1P4,
UBE2V2, UBE3B, UBE4B, UBFD1, UBIAD1, UBL7, UBL7-DT, UBN1, UBP1, UBQLN1, UBQLN1-AS1, UBR4, UBXN10, UBXN7, UCHL5, UCKL1, UCP2, UFD1, UGCG, UGDH, UGDH-AS1, UGGT1, UGP2, UGT2A3, UGT2B10,
UHRF1, UIMC1, UMOD, UNC13A, UNC13D, UNC80, UNK, UPK2, UPP2, UQCC1, UQCC6, UQCRB, UQCRB-AS1, UQCRC1, UQCRH, UQCRQ, URAHP, USB1, USE1, USF1, USF2, USHBP1, USP10, USP14, USP3,
USP30, USP31, USP35, USP36, USP37, USP38, USP4, USP40, USP45, USP47, USP48, USPL1, UTP11, UTP15, UTP18, UTS2B, UVSSA, VAMP1, VAMP5, VAPA, VARS1, VARS2, VASN, VASP, Vault-3,
VCP, VDAC1, VEGFA, VGF, VHL, VILL, VIM, VIM-AS1, VIRMA, VIRMA-DT, VKORC1, VLDLR-AS1, VMP1, VNN3P, VPS11, VPS13B, VPS13B-DT, VPS13C, VPS16, VPS25, VPS29, VPS33A, VPS37A, VPS37D, VPS45,
VPS4A, VPS53, VPS54, VPS9D1, VRK2, VSIG10, VSNL1, VSTM2L, VTRNA1-1, VTRNA1-2, VTRNA2-1, VWA8, VWA8-AS1, VWC2L, WAC, WAPL-DT, WARS1, WASF1, WASF2, WASH3P, WDFY1, WDFY2, WDR1, WDR11, WDR11-DT,
WDR18, WDR24, WDR25, WDR31, WDR33, WDR35, WDR36, WDR4, WDR45B, WDR6, WDR62, WDR70, WDR73, WDR74, WDR83, WDR90, WDR91, WEE1, WRAP73, WRNIP1, WSB1, WSCD2, WT1, WTAP, WWOX,
WWP2, XBP1, XKR9, XPO1, XPO6, XPOT, XPOTP1, XRN2, XTBD1, XXYLT1, XXYLT1-AS2, XYLB, XYLT2, YAF2, YDJC, YES1, YIF1A, YIPF2, YIPF3, YIPF4, YIPF7, YJU2, YJU2B, YOD1, YPEL1,
YPEL3, YPEL3-DT, YPEL5, YTHDF2, YWHAE, YWHAQ, Y_RNA, Z93930.2, Z93930.3, Z99572.1, ZAP70, ZBBX, ZBED4, ZBED5, ZBED5-AS1, ZBED8L, ZBTB10, ZBTB20-AS1, ZBTB26, ZBTB34, ZBTB35, ZBTB37, ZBTB38, ZBTB4, ZBTB40,
ZBTB45, ZC2HC1A, ZC3H12D, ZC3H18, ZC3H4, ZC3H6, ZC3H7A, ZCCHC2, ZCCHC7, ZCCHC8, ZCRB1, ZDHHC12, ZDHHC16, ZDHHC18, ZDHHC1P1, ZDHHC3, ZER1, ZFAND1, ZFAND4, ZFAND5, ZFAS1, ZFP14, ZFP30, ZFP36, ZFP36L1,
ZFP36L2, ZFP41, ZFP64, ZFP69, ZFP69B, ZFP91, ZFPM1, ZFTRAF1, ZFX, ZFX-AS1, ZFY, ZFYVE16, ZFYVE26, ZFYVE27, ZGPAT, ZHX1, ZHX1-C8orf76, ZHX2, ZKSCAN2, ZKSCAN2-DT, ZKSCAN3, ZKSCAN5, ZKSCAN8, ZMYND11, ZMYND8,
ZNF10, ZNF114, ZNF140, ZNF143, ZNF143-AS1, ZNF174, ZNF180, ZNF181, ZNF182, ZNF184, ZNF202, ZNF207, ZNF225, ZNF225-AS1, ZNF23, ZNF234, ZNF248, ZNF250, ZNF251, ZNF253, ZNF256, ZNF263, ZNF267, ZNF274, ZNF276,
ZNF280D, ZNF319, ZNF335, ZNF337-AS1, ZNF33A, ZNF343, ZNF354B, ZNF367, ZNF395, ZNF398, ZNF410, ZNF414, ZNF425, ZNF436, ZNF436-AS1, ZNF438, ZNF443, ZNF45, ZNF473CR, ZNF487, ZNF496, ZNF500, ZNF503, ZNF503-AS2, ZNF518B,
ZNF543, ZNF544, ZNF548, ZNF549, ZNF561, ZNF561-AS1, ZNF564, ZNF565, ZNF569, ZNF570, ZNF579, ZNF580, ZNF581, ZNF593, ZNF609, ZNF614, ZNF621, ZNF623, ZNF625, ZNF627, ZNF628, ZNF644, ZNF653, ZNF654, ZNF655,
ZNF664, ZNF668, ZNF672, ZNF683, ZNF695, ZNF696, ZNF7, ZNF700, ZNF706, ZNF721, ZNF740, ZNF746, ZNF747, ZNF747-DT, ZNF764, ZNF768, ZNF77, ZNF775-AS1, ZNF778, ZNF778-DT, ZNF781, ZNF783, ZNF784, ZNF787, ZNF789,
ZNF792, ZNF799, ZNF805, ZNF816, ZNF816-ZNF321P, ZNF839, ZNF843, ZNF844, ZNF891, ZNFX1, ZNHIT2, ZNRF1, ZRANB3, ZSCAN16-AS1, ZSCAN22, ZSCAN25, ZSCAN31, ZSCAN32, ZSWIM4, ZSWIM9, ZXDC, ZYG11A, ZZZ3
